Organism: Homo sapiens
Source: GenCC gene-disease validity submissions

Genes (1):
- GRM1 (glutamate metabotropic receptor 1): strong (autosomal recessive, Labcorp Genetics (formerly Invitae)) PMID:7954802 PMID:7969468; supportive (autosomal recessive, Orphanet) PMID:22901947; strong (autosomal recessive, G2P) PMID:22901947; strong (autosomal recessive, PanelApp Australia) PMID:22901947 PMID:26308914

Disease: autosomal recessive spinocerebellar ataxia 13
Identifier: MONDO:0013905
